Gene list: amino acid binding
Species: Homo sapiens
Database: Harmonizome dataset GO Molecular Function Annotations 2023
Description: Interacting selectively and non-covalently with an amino acid, organic acids containing one or more amino substituents. (Gene Ontology, GO_0016597)
Link: http://amigo.geneontology.org/amigo/term/GO:0016597
Set type: molecular function
Association: gene-molecular function associations from curated gene annotations
Measurement: association by literature curation

Genes (37):
- NOS1 (nitric oxide synthase 1)
- NOS3 (nitric oxide synthase 3)
- GLRA2 (glycine receptor alpha 2)
- GRIN1 (glutamate ionotropic receptor NMDA type subunit 1)
- THNSL2 (threonine synthase like 2)
- UBR2 (ubiquitin protein ligase E3 component n-recognin 2)
- GLRA1 (glycine receptor alpha 1)
- SESN3 (sestrin 3)
- ASS1 (argininosuccinate synthase 1)
- CASTOR1 (cytosolic arginine sensor for mTORC1 subunit 1)
- GLDC (glycine decarboxylase)
- GRIN3A (glutamate ionotropic receptor NMDA type subunit 3A)
- SLC38A9 (solute carrier family 38 member 9)
- NOS2 (nitric oxide synthase 2)
- GNMT (glycine N-methyltransferase)
- SESN2 (sestrin 2)
- GRM7 (glutamate metabotropic receptor 7)
- AARS1 (alanyl-tRNA synthetase 1)
- GLRB (glycine receptor beta)
- AARS2 (alanyl-tRNA synthetase 2, mitochondrial)
- UBR1 (ubiquitin protein ligase E3 component n-recognin 1)
- AGXT (alanine--glyoxylate aminotransferase)
- SHMT1 (serine hydroxymethyltransferase 1)
- CAD (carbamoyl-phosphate synthetase 2, aspartate transcarbamylase, and dihydroorotase)
- SRR (serine racemase)
- SLC7A6 (solute carrier family 7 member 6)
- CASR (calcium sensing receptor)
- GLUD2 (glutamate dehydrogenase 2)
- SHMT2 (serine hydroxymethyltransferase 2)
- CASTOR2 (cytosolic arginine sensor for mTORC1 subunit 2)
- GLUD1 (glutamate dehydrogenase 1)
- DDAH1 (dimethylarginine dimethylaminohydrolase 1)
- TM4SF5 (transmembrane 4 L six family member 5)
- GRIN3B (glutamate ionotropic receptor NMDA type subunit 3B)
- GRIN2B (glutamate ionotropic receptor NMDA type subunit 2B)
- SESN1 (sestrin 1)
- DDAH2 (DDAH family member 2, ADMA-independent)
